GO term: morphogenesis of a branching structure
Species: Xenopus laevis
Database: Gene Ontology annotations
Description: The process in which the anatomical structures of branches are generated and organized. A branch is a division or offshoot from a main stem. Examples in animals would include blood vessels, nerves, lymphatics and other endothelial or epithelial tubes.
Identifier: GO:0001763
Synonyms: branching morphogenesis
Parent terms: is a anatomical structure morphogenesis; is a multicellular organismal process
Child terms with annotated genes: morphogenesis of a branching epithelium (8)
Aspect: biological process
Evidence codes: ISS sequence or structural similarity

Genes annotated directly (1):
- tcf21.L (transcription factor 21 L homeolog): acts upstream of or within, ISS

Further genes annotated to more specific terms (7):
- aplnr.L (apelin receptor L homeolog)
- aplnr.S (apelin receptor S homeolog)
- btbd7.L (BTB (POZ) domain containing 7 L homeolog)
- btbd7.S (BTB (POZ) domain containing 7 S homeolog)
- fgf1.L (fibroblast growth factor 1 L homeolog)
- gdnf.L (glial cell derived neurotrophic factor L homeolog)
- sfrp5.L (secreted frizzled-related protein 5 L homeolog)
